GO term: positive regulation of cytokine production involved in inflammatory response
Species: Gallus gallus
Database: Gene Ontology annotations
Description: Any process that activates or increases the frequency, rate or extent of cytokine production involved in inflammatory response.
Identifier: GO:1900017
Parent terms: is a positive regulation of cytokine production; is a regulation of cytokine production involved in inflammatory response
Regulates: positively regulates cytokine production involved in inflammatory response
Aspect: biological process
Evidence codes: IBA biological aspect of ancestor; IDA direct assay; IEA electronic annotation

Genes annotated directly (4):
- IL17RA (interleukin 17 receptor A): involved in, IBA; IEA
- IL17REL (interleukin 17 receptor E like): involved in, IBA
- IL17RC (interleukin 17 receptor C): involved in, IBA
- CATH1 (cathelicidin 1): involved in, IDA PMID:24491488

Genes annotated directly: involved in, IEA (7):
- HIF1A (hypoxia inducible factor 1 alpha subunit)
- STAT3 (signal transducer and activator of transcription 3)
- TLR4 (toll like receptor 4)
- CARD9 (caspase recruitment domain family member 9)
- A0A8V0XI19
- MYD88 (MYD88 innate immune signal transduction adaptor)
- TLR3 (toll like receptor 3)
